# Mullerian aplasia and hyperandrogenism

Organism: Rattus norvegicus
Source: Alliance of Genome Resources disease annotations
Evidence codes: IEA electronic annotation

A disorder of sexual development characterized by primary amenorrhea, an underdeveloped or absent uterus, and clinical hyperandrogenism that has material basis in heterozygous mutation in the WNT4 gene on chromosome 1p36.12.

Associated genes (1):
- Wnt4 (Wnt family member 4): implicated via orthology, IEA based on WNT4 (Hsa)

Identifier: DOID:0111526
Synonyms: Mullerian duct failure and hyperandrogenism; WNT4 deficiency
Parent terms: is a autosomal dominant disease; is a hyperandrogenism; is a disorder of sexual development
